# Plantlet

Organism: Homo sapiens
Source: Enrichr library Jensen TISSUES
Set type: genes or proteins expressed in a tissue or cell type
Resource: http://tissues.jensenlab.org/

Genes (19):
- ALDH18A1 (aldehyde dehydrogenase 18 family member A1)
- APEX1 (apurinic/apyrimidinic endodeoxyribonuclease 1)
- BRAT1 (BRCA1 associated ATM activator 1)
- CAPN1 (calpain 1)
- CEP104 (centrosomal protein 104)
- CSTL1 (cystatin like 1)
- EPX (eosinophil peroxidase)
- GUSB (glucuronidase beta)
- KIN (Kin17 DNA and RNA binding protein)
- LLGL1 (LLGL scribble cell polarity complex component 1)
- LRBA (LPS responsive beige-like anchor protein)
- MED26 (mediator complex subunit 26)
- MPV17L (MPV17 mitochondrial inner membrane protein like)
- MRS2 (magnesium transporter MRS2)
- MUC5B (mucin 5B, oligomeric mucus/gel-forming)
- NLN (neurolysin)
- PRODH (proline dehydrogenase 1)
- RIT1 (Ras like without CAAX 1)
- TPO (thyroid peroxidase)
